Organism: Macaca mulatta
Source: Gene Ontology annotations
Aspect: biological process
Evidence codes: IEA electronic annotation

Genes annotated directly (2):
- PDZD8 (PDZ domain containing 8): involved in, IEA
- ZFYVE27 (zinc finger FYVE-type containing 27): involved in, IEA

Further genes annotated to more specific terms (5):
ATG14, ATP2A2, STX17, VAMP8, VMP1

GO term: organelle localization by membrane tethering
The process by which an organelle membrane interacts with another membrane via molecular tethers that physically bridge the two membranes and attach them to each other.
Identifier: GO:0140056
Parent terms: is a membrane docking; is a organelle localization
Child terms with annotated genes: autophagosome membrane docking (5)
